# GOBP_LIGAND_GATED_ION_CHANNEL_SIGNALING_PATHWAY

Organism: Homo sapiens
Source: MSigDB 2026.2.Hs, GO biological process

ligand-gated ion channel signaling pathway

Members (36):
GRIN2C, GRIA2, GRIN2A, HTR3A, CPEB4, APP, ADRB2, CAPN1, GRIN3A, NLGN1, PTK2B, GRIA3, HTR3C, DLG4, GRID2, RASD1, HTR3E, GRIN2D, GRIN3B, GRIA1, MEF2C, HTR3D, CDK5R1, NRXN1, SHANK1,
GRIK2, HTR3B, GRIK3, GRIN2B, GRID1, GRIK4, GRIA4, CLN3, GRIN1, GRIK1, GRIK5

Exact source: GO:1990806
